Organism: Homo sapiens
Source: Gene Ontology annotations
Aspect: biological process
Evidence codes: IBA biological aspect of ancestor; IDA direct assay; IEA electronic annotation; ISS sequence or structural similarity; NAS non-traceable author statement

Genes annotated directly (13):
- CTNNB1 (catenin beta 1): involved in, IDA PMID:15304487
- STAT3 (signal transducer and activator of transcription 3): involved in, IDA PMID:12552091; IEA
- CYP19A1 (cytochrome P450 family 19 subfamily A member 1): involved in, IBA
- SOCS2 (suppressor of cytokine signaling 2): involved in, IDA PMID:12552091
- GH1 (growth hormone 1): involved in, IDA PMID:12552091
- TGFB1 (transforming growth factor beta 1): involved in, IDA PMID:18039789; IEA
- WNT8B (Wnt family member 8B): involved in, NAS PMID:11956596
- GHR (growth hormone receptor): involved in, IDA PMID:12552091
- STRN3 (striatin 3): involved in, ISS; IEA
- FOXA1 (forkhead box A1): involved in, IDA PMID:16087863
- CSN1S1 (casein alpha s1): involved in, IBA
- STAT5B (signal transducer and activator of transcription 5B): involved in, IDA PMID:12552091
- ESR1 (estrogen receptor 1): involved in, IDA PMID:15304487

Genes annotated directly: involved in, IEA (68):
- ADCYAP1R1 (ADCYAP receptor type I)
- ALDH1A2 (aldehyde dehydrogenase 1 family member A2)
- ARNT2 (aryl hydrocarbon receptor nuclear translocator 2)
- ARPC1B (actin related protein 2/3 complex subunit 1B)
- ASS1 (argininosuccinate synthase 1)
- BMP7 (bone morphogenetic protein 7)
- CALR (calreticulin)
- CASP3 (caspase 3)
- CASP8 (caspase 8)
- CASP9 (caspase 9)
- CAT (catalase)
- CCNA2 (cyclin A2)
- CCND1 (cyclin D1)
- CD38 (CD38 molecule)
- CD4 (CD4 molecule)
- COL1A1 (collagen type I alpha 1 chain)
- CRYAB (crystallin alpha B)
- DHH (desert hedgehog signaling molecule)
- DNMT3A (DNA methyltransferase 3 alpha)
- DRD2 (dopamine receptor D2)
- DUSP1 (dual specificity phosphatase 1)
- EEF2 (eukaryotic translation elongation factor 2)
- ENDOG (endonuclease G)
- ENO2 (enolase 2)
- EZH2 (enhancer of zeste 2 polycomb repressive complex 2 subunit)
- F7 (coagulation factor VII)
- FGF10 (fibroblast growth factor 10)
- GHSR (growth hormone secretagogue receptor)
- GPI (glucose-6-phosphate isomerase)
- GPX1 (glutathione peroxidase 1)
- GPX4 (glutathione peroxidase 4)
- GRIA1 (glutamate ionotropic receptor AMPA type subunit 1)
- GSTP1 (glutathione S-transferase pi 1)
- HNRNPD (heterogeneous nuclear ribonucleoprotein D)
- HPGD (15-hydroxyprostaglandin dehydrogenase)
- HTR5A (5-hydroxytryptamine receptor 5A)
- IGFBP2 (insulin like growth factor binding protein 2)
- IHH (Indian hedgehog signaling molecule)
- ITGAM (integrin subunit alpha M)
- LEP (leptin)
- MAP1B (microtubule associated protein 1B)
- MBD1 (methyl-CpG binding domain protein 1)
- MBD2 (methyl-CpG binding domain protein 2)
- MBD3 (methyl-CpG binding domain protein 3)
- MBD4 (methyl-CpG binding domain 4, DNA glycosylase)
- MMP15 (matrix metallopeptidase 15)
- NCOA1 (nuclear receptor coactivator 1)
- NCOR2 (nuclear receptor corepressor 2)
- NR2F2 (nuclear receptor subfamily 2 group F member 2)
- OXT (oxytocin/neurophysin I prepropeptide)
- PCNA (proliferating cell nuclear antigen)
- PENK (proenkephalin)
- POSTN (periostin)
- PPP1R9B (protein phosphatase 1 regulatory subunit 9B)
- PRKCA (protein kinase C alpha)
- PTCH1 (patched 1)
- PTGFR (prostaglandin F receptor)
- RARA (retinoic acid receptor alpha)
- RGS9 (regulator of G protein signaling 9)
- SLC34A1 (solute carrier family 34 member 1)
- SLC6A4 (solute carrier family 6 member 4)
- SRD5A1 (steroid 5 alpha-reductase 1)
- STXBP1 (syntaxin binding protein 1)
- TACR1 (tachykinin receptor 1)
- TACR3 (tachykinin receptor 3)
- TXNIP (thioredoxin interacting protein)
- UCN (urocortin)
- WNT7A (Wnt family member 7A)

Further genes annotated to more specific terms (29):
POU4F1 ESR2 MMP2 MYOG SFRP1 LCOR NRIP1 H2AZ1 CCDC62 CARTPT MIMS2 AIFM1 ITGA2 MYOD1 ZNF703 CRHBP KAT5 GPER1 SSTR1 DDX18 POU4F2 RAMP3 CFLAR SSTR2 RUVBL2
KIF18A IL10 EGFR NCOA3

GO term: response to estradiol
Any process that results in a change in state or activity of a cell or an organism (in terms of movement, secretion, enzyme production, gene expression, etc.) as a result of stimulus by estradiol, a C18 steroid hormone hydroxylated at C3 and C17 that acts as a potent estrogen.
Identifier: GO:0032355
Synonyms: response to E2 stimulus; response to estradiol stimulus
Parent terms: is a response to lipid; is a response to oxygen-containing compound
Child terms with annotated genes: cellular response to estradiol stimulus (34)
